Organism: Macaca mulatta
Source: Gene Ontology annotations
Aspect: biological process
Evidence codes: IBA biological aspect of ancestor; IEA electronic annotation

Genes annotated directly (3):
- CDK1 (cyclin dependent kinase 1): involved in, IEA
- CFDP1 (craniofacial development protein 1): involved in, IEA
- ASB7 (ankyrin repeat and SOCS box containing 7): involved in, IBA; IEA

Further genes annotated to more specific terms (13):
BAZ1A, PHF2, ERI3, ERI1, ERI2, PHF8, PADI4, DYRK1A, ELANE, DNMT3L, ERH, TPR, KMT2A

GO term: regulation of heterochromatin organization
Any process that modulates the frequency, rate, extent or location of heterochromatin organization.
Identifier: GO:0120261
Parent terms: is a regulation of chromatin organization
Regulates: regulates heterochromatin organization
Child terms with annotated genes: regulation of heterochromatin formation (13); negative regulation of heterochromatin organization (10); positive regulation of heterochromatin organization (1)
